Organism: Rattus norvegicus
Source: miEAA, miRWalk GO mature

microRNAs (1):
rno-miR-494-3p

microRNA set: GO0060442 branching involved in prostate gland morphogenesis
